Organism: Canis lupus familiaris
Source: Gene Ontology annotations
Aspect: biological process
Evidence codes: IEA electronic annotation

Genes annotated directly (2):
- SCARF1 (scavenger receptor class F member 1): involved in, IEA
- ZFP91 (ZFP91 zinc finger protein, atypical E3 ubiquitin ligase): involved in, IEA

GO term: positive regulation of axon regeneration
Any process that activates, maintains or increases the rate of axon regeneration.
Identifier: GO:0048680
Synonyms: up regulation of axon regeneration; up-regulation of axon regeneration; upregulation of axon regeneration
Parent terms: is a positive regulation of response to external stimulus; is a regulation of axon regeneration; is a positive regulation of neuron projection regeneration; is a positive regulation of response to wounding
Regulates: positively regulates axon regeneration
